Transcription factor: AT1G28160
Species: Arabidopsis thaliana
Database: AGRIS AtRegNet

DAP-seq targets, PMID 27203113 (970):
4CL1, AAT, ABCB12, ABCB29, ABCG19, ABCG22, ABO5, ABS2, ACBP2, ACD1, ACDO1, ACS2, ADS1, ADT5, ADT6, AFH14, AGC1.7, AGL39, AGO2, AGO3, AGP1, AGP23, AGP4, AGT2, AHG2,
AHL1, AIL5, AK-HSDH II, AKINBETA1, ALIS1, ALY1, AMT2, ANT1, APL, APRR2, APS1, ARA12, ARF10, ARP6, AS2, ASA2, AT-HSFB2B, AT1G01540, AT1G02110, AT1G02370, AT1G02650, AT1G02660, AT1G02810, AT1G04000, AT1G04360,
AT1G04445, AT1G04930, AT1G05020, AT1G05270, AT1G05291, AT1G05380, AT1G06980, AT1G07280, AT1G07885, AT1G08315, AT1G10020, AT1G10350, AT1G10850, AT1G11540, AT1G11740, AT1G11930, AT1G12030, AT1G12320, AT1G12330, AT1G12380, AT1G12500, AT1G13380, AT1G13820, AT1G14345, AT1G14780,
AT1G15710, AT1G15800, AT1G15830, AT1G15840, AT1G15900, AT1G16510, AT1G16850, AT1G17160, AT1G18280, AT1G18680, AT1G19170, AT1G19210, AT1G19620, AT1G20110, AT1G20290, AT1G20310, AT1G20910, AT1G21010, AT1G21140, AT1G22410, AT1G22540, AT1G23040, AT1G23300, AT1G23390, AT1G25510,
AT1G26090, AT1G27090, AT1G27210, AT1G27590, AT1G27880, AT1G28390, AT1G28395, AT1G29090, AT1G29195, AT1G30800, AT1G32190, AT1G32740, AT1G32760, AT1G33110, AT1G33250, AT1G34315, AT1G35780, AT1G42480, AT1G47765, AT1G48610, AT1G48750, AT1G48960, AT1G49310, AT1G49330, AT1G49580,
AT1G49900, AT1G50270, AT1G51370, AT1G53785, AT1G54200, AT1G54215, AT1G55890, AT1G56190, AT1G56210, AT1G56500, AT1G60200, AT1G61260, AT1G61730, AT1G61930, AT1G63550, AT1G63980, AT1G64380, AT1G64500, AT1G65030, AT1G65070, AT1G65710, AT1G65950, AT1G66480, AT1G66820, AT1G66890,
AT1G67035, AT1G67460, AT1G67570, AT1G67700, AT1G67860, AT1G67865, AT1G68200, AT1G71280, AT1G71370, AT1G72530, AT1G72740, AT1G72790, AT1G72800, AT1G73320, AT1G73885, AT1G75000, AT1G75050, AT1G75140, AT1G75610, AT1G75960, AT1G76270, AT1G77200, AT1G77855, AT1G78310, AT1G78410,
AT1G78910, AT1G79245, AT1G79630, AT1G80130, AT1G80610, AT2G01023, AT2G01410, AT2G01480, AT2G02061, AT2G02148, AT2G02370, AT2G02410, AT2G04090, AT2G04190, AT2G04235, AT2G04790, AT2G05580, AT2G08986, AT2G11890, AT2G13440, AT2G15580, AT2G15630, AT2G16510, AT2G18245, AT2G18560,
AT2G18620, AT2G18820, AT2G19572, AT2G20050, AT2G20100, AT2G20350, AT2G20920, AT2G20950, AT2G21290, AT2G22270, AT2G22590, AT2G22600, AT2G23321, AT2G23390, AT2G23672, AT2G24945, AT2G25130, AT2G25760, AT2G25800, AT2G27080, AT2G27130, AT2G27260, AT2G27310, AT2G27580, AT2G28920,
AT2G31018, AT2G31410, AT2G31585, AT2G31990, AT2G32600, AT2G33180, AT2G33250, AT2G33320, AT2G33550, AT2G34810, AT2G34970, AT2G35430, AT2G35920, AT2G36030, AT2G36950, AT2G37000, AT2G37110, AT2G37880, AT2G37980, AT2G38070, AT2G38090, AT2G40400, AT2G40720, AT2G40760, AT2G41225,
AT2G41640, AT2G41750, AT2G41905, AT2G42040, AT2G43140, AT2G43800, AT2G44255, AT2G44940, AT2G45315, AT2G45630, AT2G46490, AT2G47310, AT2G47440, AT2G48080, AT3G01360, AT3G01516, AT3G01750, AT3G02740, AT3G02910, AT3G03000, AT3G03550, AT3G03680, AT3G03890, AT3G04140, AT3G04590,
AT3G04640, AT3G04890, AT3G05470, AT3G05570, AT3G05937, AT3G06130, AT3G06770, AT3G06780, AT3G07120, AT3G07310, AT3G07540, AT3G07565, AT3G07910, AT3G08960, AT3G09000, AT3G09060, AT3G09180, AT3G09630, AT3G10720, AT3G11420, AT3G11591, AT3G11690, AT3G12440, AT3G13140, AT3G13780,
AT3G13965, AT3G14067, AT3G14172, AT3G14480, AT3G15200, AT3G15530, AT3G15780, AT3G16280, AT3G16350, AT3G16510, AT3G17100, AT3G17950, AT3G18230, AT3G18235, AT3G18930, AT3G18950, AT3G19100, AT3G19690, AT3G20640, AT3G21215, AT3G22072, AT3G22410, AT3G22968, AT3G22970, AT3G23170,
AT3G23940, AT3G24480, AT3G25030, AT3G25240, AT3G25700, AT3G25870, AT3G26147, AT3G26700, AT3G27330, AT3G27416, AT3G28330, AT3G28720, AT3G28840, AT3G28950, AT3G29300, AT3G30380, AT3G33058, AT3G33103, AT3G41761, AT3G41979, AT3G43110, AT3G44000, AT3G44140, AT3G44326, AT3G44950,
AT3G45740, AT3G45770, AT3G47830, AT3G48240, AT3G48800, AT3G49370, AT3G49640, AT3G49900, AT3G50140, AT3G50790, AT3G51290, AT3G52105, AT3G52605, AT3G52710, AT3G52870, AT3G53560, AT3G53840, AT3G54130, AT3G54390, AT3G54510, AT3G54630, AT3G55420, AT3G55690, AT3G55700, AT3G57210,
AT3G57500, AT3G57830, AT3G57990, AT3G58630, AT3G59068, AT3G60110, AT3G60200, AT3G60320, AT3G60410, AT3G60897, AT3G61020, AT3G61820, AT3G62570, AT3G62710, AT4G00390, AT4G01040, AT4G01328, AT4G02100, AT4G02360, AT4G02370, AT4G02820, AT4G03100, AT4G04925, AT4G05090, AT4G06700,
AT4G07950, AT4G10950, AT4G11300, AT4G11870, AT4G12270, AT4G12450, AT4G13270, AT4G13720, AT4G16190, AT4G16330, AT4G16670, AT4G16750, AT4G17440, AT4G17680, AT4G17790, AT4G17840, AT4G18670, AT4G19390, AT4G19830, AT4G21437, AT4G21820, AT4G22770, AT4G22830, AT4G23530, AT4G24110,
AT4G24970, AT4G25170, AT4G25390, AT4G26480, AT4G26830, AT4G27240, AT4G27350, AT4G27585, AT4G29240, AT4G29310, AT4G30370, AT4G31010, AT4G31890, AT4G32030, AT4G32460, AT4G33440, AT4G33970, AT4G34265, AT4G34290, AT4G34310, AT4G34480, AT4G35160, AT4G35240, AT4G36210, AT4G36750,
AT4G36988, AT4G37660, AT4G38552, AT4G38710, AT4G38760, AT4G39955, AT5G01170, AT5G01790, AT5G01880, AT5G02140, AT5G02430, AT5G02970, AT5G03460, AT5G03560, AT5G03660, AT5G04170, AT5G04970, AT5G05230, AT5G05550, AT5G06280, AT5G06380, AT5G08540, AT5G08720, AT5G09850, AT5G09976,
AT5G10700, AT5G11310, AT5G11550, AT5G12010, AT5G13760, AT5G14230, AT5G14690, AT5G14720, AT5G14730, AT5G15060, AT5G16235, AT5G16250, AT5G16740, AT5G16860, AT5G17070, AT5G17350, AT5G17560, AT5G18210, AT5G19025, AT5G19050, AT5G19090, AT5G19370, AT5G19900, AT5G20110, AT5G20200,
AT5G20870, AT5G22340, AT5G22850, AT5G23575, AT5G23680, AT5G25265, AT5G25800, AT5G26180, AT5G26622, AT5G26960, AT5G27370, AT5G27690, AT5G28300, AT5G31804, AT5G35170, AT5G35660, AT5G35970, AT5G36210, AT5G37445, AT5G39785, AT5G40140, AT5G40150, AT5G41130, AT5G42250, AT5G43020,
AT5G43590, AT5G44060, AT5G44080, AT5G44170, AT5G44260, AT5G44540, AT5G44570, AT5G47090, AT5G49138, AT5G49280, AT5G49840, AT5G50360, AT5G50450, AT5G50780, AT5G51380, AT5G53850, AT5G54400, AT5G54540, AT5G55060, AT5G55180, AT5G55580, AT5G57070, AT5G57290, AT5G58520, AT5G58900,
AT5G59770, AT5G60460, AT5G60800, AT5G61340, AT5G61490, AT5G62080, AT5G62210, AT5G62280, AT5G62580, AT5G62650, AT5G62720, AT5G62730, AT5G62820, AT5G64090, AT5G64230, AT5G64320, AT5G64420, AT5G64430, AT5G65180, AT5G65860, AT5G66440, AT5G66560, AT5G66770, AT5G66810, AT5G67000,
AT5G67020, AT5G67170, AT5G67290, ATH9, ATL5, ATL8, ATLP-1, ATPMEPCRD, ATRER1C1, AUF1, AVA-P4, B73, BAG1, BBX18, BBX26, BEN1, BGAL10, BMY2, BSK1, BZR1, CAO, CAT6, CAT7, CBF2, CCR1,
CEJ1, CHB3, CID11, CIL, CIPK16, CIPK22, CIPK4, CIPK5, ckl12, CKX2, CKX4, CKX7, CLT3, COAD, COL4, COL5, COPT5, CP33, CPK13, CPNIFS, CRF1, CRF3, CRF5, CSDP1, CSLC12,
CSLE1, CUC2, CUL4, CYCD5;1, CYP81D4, CYP81D5, DAA1, DBP1, DEAR2, DEAR3, DHNAT2, DIC2, DIC3, DJ1F, E2F3, ECI1, EDA9, EDD1, EDL3, EDS16, EIF2, ELC-Like, EMB1135, emb1796, EMB2219,
EMB2421, EMB2766, EMB3131, EMB3135, ENODL17, ENODL19, ERF-1, ERF10, ERF11, ERF12, ERF2, ERF38, ERF4, ERF6, ERF7, ERF8, ERL2, EXL2, EXO70B2, EXO70D3, EXP3, EXPA10, EXPA11, EXPA12, EXPA16,
EXPA19, EXPA5, FAC1, FBH4, FBL17, FD1, FER1, FH4, FIP2, FLA17, FLU, FOLT1, FP3, FRB1, FRI, ftsh10, FUM1, G1, GAE3, GALS2, GAMMA-H2AX, GATL6, GATL7, GEK1, GH9A1,
GH9B13, GIK, GIL1, GLP10, GLT1, GRP2, GRP23, GRP7, GSL05, GSL1, HAG1, HAM2, HAM3, HAT9, HB22, HB23, HB27, HB34, HB4, HB5, HB6, HDG11, HEB1, HEC1, HEC2,
HKL3, HMA5, HMT-1, HON5, HOS3-1, HSF1, HSF4, HSL2, HSP23.6-MITO, HVA22K, IBR10, IDD12, IQD19, iqd21, IQD24, iqd8, IRX15-L, JLO, KAT3, KNAT3, KNAT4, KRP2, KT5, KUF1, LAC1,
LAC10, LAC17, LACS6, LARP1c, LARP6c, LBD11, LBD20, LBD4, LECRKA4.1, LEW3, LGO, LOH1, LOL1, LRP1, LRX3, LSH1, LSP1, LSU3, LZF1, MAP65-8, MAPKKK15, MAPKKK18, MAPKKK19, MBD9, MC2,
MED22B, MEE23, MEE9, MGT4, MIF2, Mik, MIR777, MKK9, MKS1, MRH2, MTM2, MTO1, MYB12, MYB120, MYB70, NAC075, NAGS1, NAM, NANA, NAP7, NCED3, NCED5, NCED9, NDL1, NF-YC7,
NIA2, NP3, NPR1, NRAMP1, NRT2.5, NTRA, NTRB, NTT, NUP1, OBP4, OFP1, OFP11, OFP12, OFP13, OFP7, OPS, ORA47, ORA59, OTP43, OTS2, PAA1, PAB3, PAB8, PAD4, PAL4,
PARVUS, PC1, PCFS4, PD1, PDCB4, PDCB5, PDE331, PDIL1-3, PDS1, PDX1.2, pEARLI4, PERK13, PERK5, PERK9, PGDH, PHB3, PHOS34, Phox4, PHS1, PHT4;2, PHT4;3, PHYD, PIF4, PIL5, PIN1,
PIN4, PLA-I{beta]2, PLC8, PLL1, PLP9, PLSP1, PMAT2, PME3, PnsL4, PP2-B1, PPCK1, PPCK2, PPDK, PREP1, PRMT10, PS1, PSAD-1, PSAD-2, PSB27, PSBP-1, PSBP-2, PSD3, PTAC17, PTP1, PTR1,
PUB25, PUB26, PUP4, PXY, PYD4, PYL13, RALF23, RAP2.1, RAP2.10, RAP2.9, RAPTOR1, RBL14, RBP45B, RBP47C, RBP47C', RBR1, RCF3, REF6, RHA3A, RHA3B, RHS17, RLK902, ROH1, ROP9, ROS3,
RP1, RS2Z32, RSW10, RUS1, SADHU3-1, SAMBA, SAR1, SAUR21, SDH2-2, SERAT2;1, SHW1, SK13, SK20, SKOR, SLP2, SMT3, SOM, SOS5, SP1L4, SPDS1, SPL2, SPL8, SPPL5, SPX3, SPX4,
SR1, STN8, STP1, STT3A, STY1, SYN1, SYTA, TAAC, TAF15b, TAPX, TBL5, TCP14, TCP2, TCP3, TCP4, TCP8, TEL2, TEM1, TINY2, TLP-3, TLP11, TLP9, TMM, TOM22-V, TRFL2,
TRM11, TRM25, TT5, TT7, TTA1, U11/U12-31K, UBP18, UDG4, UGT89B1, UMAMIT2, UXS1, VAR3, WAG1, WAT1, WAVH2, WRKY15, WRKY28, WRKY7, XK-2, XSP1
